Set: Gonadal Disorders
Species: Homo sapiens
Database: Harmonizome dataset CTD Gene-Disease Associations
Link: http://ctdbase.org/detail.go?type=disease&acc=MESH:D006058
Set type: disease
Association: gene-disease associations by manual literature curation
Measurement: association by literature curation

Genes (370):
STAR, KMO, TPM1, SLC25A30, SGK1, EGR1, HMGCS1, PNRC1, CD69, CAT, CYP11A1, GJA1, NR1I2, ODC1, BCL6, FASN, HSPA1A, LHB, KLF10, CYP51A1, NR1I3, PLD1, VLDLR, FBXO21, MAPK1,
PIK3C2G, CITED2, DNAJB1, C8A, NRG1, PRLR, NR4A2, FKBP5, SLC2A2, ESR1, TJP1, CASP9, AGL, EPHX2, CYP3A4, LGALS7, LENEP, ID1, ASNS, HPRT1, C6, IER3, CYP3A5, GPX3, HSPA1B,
TRIM16, LIMA1, ALPL, RCAN2, HACL1, PLA2G6, MAPT, SDS, ACTB, ID2, CPT1A, ACTL7B, SCARB1, CARS1, CCT3, HNMT, LIPG, HSP90AA1, GSR, PSMA5, PRKACB, GNRHR, PSME1, NR4A1, MAFK,
SLC27A1, PEX11A, RXRA, CFI, KCNAB3, CYP1A1, TNF, PSMB3, FSHB, PSMA4, PSMB1, FABP2, ABCC3, APOE, CRYBA2, VIM, AK4, CRAT, OSGIN1, HBZ, SREBF1, SORD, ACOT2, PSMB5, ARMC6,
TTC38, PPARGC1A, ECI1, SDC2, CISH, CDO1, BLVRB, HADHA, CABP1, ABCG2, HOXB3, POR, LHCGR, MAPK3, RPS23, IGF2BP1, UNC13D, RXRB, CYP17A1, CHAC1, NCOR1, CCNA2, CYP2B6, CPT2, SOCS7,
ABCC6, PDIA4, STIP1, CFB, NTF3, CHMP1B, PFDN2, AKT2, TOMM40L, ATF3, ACAA2, CBS, NR4A3, ABCG1, BHMT, GDNF, KIF13A, SOCS2, SESN2, PER2, ECH1, PTP4A1, DNAJB4, GAP43, FABP3,
HSD17B1, RNF207, GLRA3, CCL25, NIPSNAP3A, ITGB1BP2, SERF2, SRD5A1, CYP19A1, CXCL1, SLC22A5, GCK, ACLY, MYBPC2, MUC5B, GSTA5, HNF4A, CASP7, TRDN, SIX5, FAU, TNFRSF18, BRD1, TUB, AP3S1,
ATAD1, NR1H3, LSS, CDKN1A, ACOT8, MRTO4, GLOD4, INPP4A, SLC10A1, LGALS1, KIF21B, FDPS, FOS, CLDN15, EEF2, HSP90AB1, HSPE1, MUC13, ATP10A, PPIL1, IDI1, TSC22D1, ACOT1, GCH1, HSD3B1,
TOR1AIP1, ALAS1, EAF1, SLC39A5, RNF125, PPIL3, ACOT12, CTH, SCG3, NRAP, SPP2, MAP3K3, RBKS, SQLE, GSTM1, SLC3A2, THRB, PITPNB, CDH23, MTMR7, AFM, SPSB2, CELA2A, PPARD, CD84,
NANOS1, RIN3, ESR2, SCN4B, PPP2R2D, ORC6, HSPA9, CALR, PLIN5, LECT2, HSPH1, NEB, CNKSR3, GRPEL2, GALNT2, LDHA, S100A8, KIF5C, PSMD2, HSD11B2, CDC20, RARA, ID3, TM6SF1, ARPC4,
XIST, NPHP4, ARSA, DPYS, PCSK1, SLC25A23, GDE1, DUSP6, APOB, PJA2, PPA2, TOR1B, PSMD13, SLC7A11, SLC43A1, DNMT1, GFI1, MIDN, PNKD, RRM2, SEC14L2, ONECUT1, ACOX1, CCRL2, BBS4,
GALR2, ECI2, UBR2, BTD, MLC1, BAX, EEF1B2, INSIG1, MARS1, IL4, MR1, PSMD14, ICA1, DRD1, HSP90B1, MAOA, RPS16, MTCH2, NDRG1, CHRM5, SLC17A1, THNSL2, REV1, PRPS2, STK4,
FOXA3, DDB1, GCDH, INSL3, UBTF, TMEM145, PDIA5, CCND2, ITIH1, IRX3, G3BP1, CYP4A11, TRIB3, RAB5A, CLOCK, DMGDH, SERPINF2, LCN2, NFE2L3, NDUFS3, AMH, NDUFB2, ABTB2, GRK6, PTER,
CDV3, GCGR, MSMB, GFPT1, TGOLN2, CLEC10A, IRX5, COMTD1, ANK1, DPP3, CD14, SYNGR1, CYP3A7, PPP1R1A, MAPKAPK3, NCOA7, F11, TIMP2, HEXA, AMD1, ACOT4, RPS15A, NDUFA5, CRHR2, LGR4,
BDH2, PMVK, SERINC2, SCD, CPD, DECR2, IKBKE, PAX8, BCL2, MYC, SOD1, PIGR, SORBS2, PSMA7, LPIN2, MOGAT1, SCN1B, DBT, UBQLN1, C2
